# extrahepatic bile duct adenocarcinoma

Organism: Saccharomyces cerevisiae S288C
Source: Alliance of Genome Resources disease annotations
Evidence codes: IEA electronic annotation

An extrahepatic bile duct carcinoma that derives from epithelial cells of glandular origin.

Associated genes (3):
- MUP1 (Mup1p): marker via orthology, IEA based on SLC7A5 (Hsa)
- RSC2 (Rsc2p): implicated via orthology, IEA based on PBRM1 (Hsa)
- RSC1 (RSC subunit protein RSC1): implicated via orthology, IEA based on PBRM1 (Hsa)

Identifier: DOID:3495
Synonyms: adenocarcinoma of extrahepatic bile duct; extrahepatic cholangiocarcinoma; extrahepatic cholangiocarcinomas
Parent terms: is a extrahepatic bile duct carcinoma; is a bile duct adenocarcinoma
